Organism: Mus musculus
Source: PANTHER Pathway, Enrichment Map gene sets
Note: members projected from human orthologs

Genes (26):
- Ablim1 (actin-binding LIM protein 1)
- Dcc (DCC netrin 1 receptor)
- Nfatc2 (nuclear factor of activated T cells, cytoplasmic, calcineurin dependent 2)
- Nfatc3 (nuclear factor of activated T cells, cytoplasmic, calcineurin dependent 3)
- Nfatc4 (nuclear factor of activated T cells, cytoplasmic, calcineurin dependent 4)
- Ntn1 (netrin 1)
- Ntn3 (netrin 3)
- Ntn4 (netrin 4)
- Ntng1 (netrin G1)
- Pik3c2a (phosphatidylinositol-4-phosphate 3-kinase catalytic subunit type 2 alpha)
- Pik3c2b (phosphatidylinositol-4-phosphate 3-kinase catalytic subunit type 2 beta)
- Pik3ca (phosphatidylinositol-4,5-bisphosphate 3-kinase catalytic subunit alpha)
- Pik3cb (phosphatidylinositol-4,5-bisphosphate 3-kinase catalytic subunit beta)
- Pik3cd (phosphatidylinositol-4,5-bisphosphate 3-kinase catalytic subunit delta)
- Pik3r1 (phosphoinositide-3-kinase regulatory subunit 1)
- Pik3r2 (phosphoinositide-3-kinase regulatory subunit 2)
- Pik3r5 (phosphoinositide-3-kinase regulatory subunit 5)
- Plcg1 (phospholipase C, gamma 1)
- Plcg2 (phospholipase C, gamma 2)
- Rac1 (Rac family small GTPase 1)
- Rac2 (Rac family small GTPase 2)
- Rhou (ras homolog family member U)
- Unc5b (unc-5 netrin receptor B)
- Unc5c (unc-5 netrin receptor C)
- Unc5d (unc-5 netrin receptor D)
- Vasp (vasodilator-stimulated phosphoprotein)

Pathway: Axon guidance mediated by netrin
Identifier: P00009
